# Darier's sign

Organism: Homo sapiens
Source: Human Phenotype Ontology gene annotations

A skin change elicited by briskly rubbing the skin lesion in urticaria pigmentosa (UP), whereby the area begins to itch and becomes raised and surrounded by erythema. Unlike other forms of dermatographism, Darier's sign refers to urtication that is limited to the UP involved areas and, as in this case, spares the skin unaffected by UP.

Genes with this phenotype in their diseases (1):
- KIT (KIT proto-oncogene, receptor tyrosine kinase): Cutaneous mastocytoma (ORPHA:79455, very frequent)

Identifier: HP:0025081
Parent terms: is a Urticaria
